SEC14L6
Homo sapiens, miEAA, miRTarBase mature

microRNAs (21):
- hsa-miR-4690-5p
- hsa-miR-1228-3p
- hsa-miR-593-5p
- hsa-miR-3144-5p
- hsa-miR-183-5p
- hsa-miR-562
- hsa-miR-4269
- hsa-miR-877-3p
- hsa-miR-4667-3p
- hsa-miR-3679-3p
- hsa-miR-6884-3p
- hsa-miR-6881-3p
- hsa-miR-6715b-5p
- hsa-miR-6765-3p
- hsa-miR-6887-3p
- hsa-miR-5193
- hsa-miR-1236-3p
- hsa-miR-5697
- hsa-miR-6128
- hsa-miR-767-5p
- hsa-miR-6846-3p
